Phenotype: Anti-U1 ribonucleoprotein antibody positivity
Species: Homo sapiens
Database: Human Phenotype Ontology gene annotations
Description: The presence autoantibodies in the serum that react to proteins (70 Kd, A, C) that are associated with U1 RNA and form U1snRNP.
Identifier: HP:0033028
Synonyms: Anti-RNP-antibodies; Anti-U1-RNP antibody positivity
Parent terms: is a Extractable nuclear antigen positivity

Genes with this phenotype in their diseases (32):
- BANK1 (B cell scaffold protein with ankyrin repeats 1): Systemic lupus erythematosus (ORPHA:536, occasional)
- BLK (BLK proto-oncogene, Src family tyrosine kinase): Systemic lupus erythematosus (ORPHA:536, occasional)
- C4A (complement C4A (Chido/Rodgers blood group)): Systemic lupus erythematosus (ORPHA:536, occasional)
- C4B (complement C4B (Chido/Rodgers blood group)): Systemic lupus erythematosus (ORPHA:536, occasional)
- CR2 (complement C3d receptor 2): Systemic lupus erythematosus (ORPHA:536, occasional)
- CTLA4 (cytotoxic T-lymphocyte associated protein 4): Systemic lupus erythematosus (ORPHA:536, occasional)
- DNASE1 (deoxyribonuclease 1): Systemic lupus erythematosus (ORPHA:536, occasional)
- DOCK11 (dedicator of cytokinesis 11): autoinflammatory disease, multisystem, with immune dysregulation, X-linked (OMIM:301109, 2/8)
- ETS1 (ETS proto-oncogene 1, transcription factor): Systemic lupus erythematosus (ORPHA:536, occasional)
- FCGR2B (Fc gamma receptor IIb): Systemic lupus erythematosus (ORPHA:536, occasional)
- FCGR3B (Fc gamma receptor IIIb): Systemic lupus erythematosus (ORPHA:536, occasional)
- HLA-DRB1 (major histocompatibility complex, class II, DR beta 1): Systemic lupus erythematosus (ORPHA:536, occasional)
- IGHG1 (immunoglobulin heavy constant gamma 1 (G1m marker)): Systemic lupus erythematosus (ORPHA:536, occasional)
- IL10 (interleukin 10): Systemic lupus erythematosus (ORPHA:536, occasional)
- IRAK1 (interleukin 1 receptor associated kinase 1): Systemic lupus erythematosus (ORPHA:536, occasional)
- IRF5 (interferon regulatory factor 5): Systemic lupus erythematosus (ORPHA:536, occasional)
- ITGAM (integrin subunit alpha M): Systemic lupus erythematosus (ORPHA:536, occasional)
- JAZF1 (JAZF zinc finger 1): Systemic lupus erythematosus (ORPHA:536, occasional)
- KIAA0319L (KIAA0319 like): Systemic lupus erythematosus (ORPHA:536, occasional)
- MECP2 (methyl-CpG binding protein 2): Systemic lupus erythematosus (ORPHA:536, occasional)
- PDCD1 (programmed cell death 1): Systemic lupus erythematosus (ORPHA:536, occasional)
- PTPN22 (protein tyrosine phosphatase non-receptor type 22): Systemic lupus erythematosus (ORPHA:536, occasional)
- PXK (PX domain containing serine/threonine kinase like): Systemic lupus erythematosus (ORPHA:536, occasional)
- SOCS1 (suppressor of cytokine signaling 1): autoinflammatory syndrome with immunodeficiency (OMIM:619375, 5/9)
- SPP1 (secreted phosphoprotein 1): Systemic lupus erythematosus (ORPHA:536, occasional)
- STAT4 (signal transducer and activator of transcription 4): Systemic lupus erythematosus (ORPHA:536, occasional)
- TLR7 (toll like receptor 7): Systemic lupus erythematosus (ORPHA:536, occasional)
- TNFAIP3 (TNF alpha induced protein 3): Systemic lupus erythematosus (ORPHA:536, occasional)
- TNFSF4 (TNF superfamily member 4): Systemic lupus erythematosus (ORPHA:536, occasional)
- TNIP1 (TNFAIP3 interacting protein 1): Systemic lupus erythematosus (ORPHA:536, occasional)
- TREX1 (three prime repair exonuclease 1): Systemic lupus erythematosus (ORPHA:536, occasional)
- UBE2L3 (ubiquitin conjugating enzyme E2 L3): Systemic lupus erythematosus (ORPHA:536, occasional)
